regulation of ubiquinone biosynthetic process
Pseudomonas aeruginosa PAO1, Gene Ontology annotations

Any process that modulates the frequency, rate or extent of ubiquinone biosynthesis. Ubiquinone biosynthesis consists of the chemical reactions and pathways resulting in the formation of ubiquinone, a lipid-soluble electron-transporting coenzyme.

Identifier: GO:0010795
Parent terms: is a regulation of ketone biosynthetic process
Regulates: regulates ubiquinone biosynthetic process
Aspect: biological process
Evidence codes: IEA electronic annotation

Genes annotated directly (1):
- ubiB (ubiquinone biosynthetic protein UbiB): involved in, IEA
